Organism: Mus musculus
Source: Mouse Genome Informatics, Mammalian Phenotype annotations of single-gene genotypes

Genes whose perturbation gives this phenotype (7):
- Hmx3 (H6 homeobox 3): Hmx3<tm1Tlu>/Hmx3<tm1Tlu> PMID:9435283; Hmx3<tm2Tlu>/Hmx3<tm2Tlu> PMID:9435283
- Kcne1 (potassium voltage-gated channel, Isk-related subfamily, member 1): Kcne1<tm1Sfh>/Kcne1<tm1Sfh> PMID:15243133
- Kcnj10 (potassium inwardly-rectifying channel, subfamily J, member 10): Kcnj10<tm1Lst>/Kcnj10<tm1Lst> PMID:12618319
- Kcnq1 (potassium voltage-gated channel, subfamily Q, member 1): Kcnq1<tm1Apf>/Kcnq1<tm1Apf> PMID:15891643
- Myo6 (myosin VI): Myo6<sv>/Myo6<sv> PMID:5980120
- Slc26a4 (solute carrier family 26, member 4): Slc26a4<tm1Egr>/Slc26a4<tm1Egr> PMID:11152663
- Srrm4 (serine/arginine repetitive matrix 4): Srrm4<bv>/Srrm4<bv> PMID:3986619

Phenotype: utricular macular degeneration
degeneration or loss of the neuroepithelial sensory receptor in the inferolateral wall of the utricle
Identifier: MP:0004334
Parent terms: is a abnormal utricular macula morphology
